Organism: Homo sapiens
Source: Rat Genome Database disease ontology annotations
Evidence codes: IAGP association of genotype and phenotype; IEP expression pattern

Genes annotated directly (23):
- BMP4 (bone morphogenetic protein 4): susceptibility, IAGP PMID:24131739
- CDON (cell adhesion associated, oncogene regulated): IAGP from ClinVar
- DNHD1 (dynein heavy chain domain 1): IAGP from ClinVar PMID:25741868
- DSTYK (dual serine/threonine and tyrosine protein kinase): IAGP from ClinVar PMID:27657687
- EP300 (EP300 lysine acetyltransferase): IAGP from ClinVar PMID:25741868
- EYA1 (EYA transcriptional coactivator and phosphatase 1): IAGP from ClinVar PMID:16813606
- GABRG2 (gamma-aminobutyric acid type A receptor subunit gamma2): IAGP from ClinVar PMID:25741868
- GATA3 (GATA binding protein 3): IAGP from ClinVar PMID:25741868
- GREB1L (GREB1 like retinoic acid receptor coactivator): IAGP from ClinVar PMID:25741868
- KANSL1 (KAT8 regulatory NSL complex subunit 1): IAGP from ClinVar PMID:24056718
- MED13L (mediator complex subunit 13L): IAGP from ClinVar
- MKS1 (MKS transition zone complex subunit 1): IAGP from ClinVar PMID:25741868
- NEK8 (NIMA related kinase 8): IAGP from ClinVar PMID:25741868
- PDGFA (platelet derived growth factor subunit A): IEP PMID:9200407
- PKD1 (polycystin 1, transient receptor potential channel interacting): IAGP from ClinVar; IAGP from ClinVar PMID:25741868
- PKD2 (polycystin 2, transient receptor potential cation channel): IAGP from ClinVar PMID:25741868
- ROBO2 (roundabout guidance receptor 2): IAGP from ClinVar PMID:17357069
- SCAF4 (SR-related CTD associated factor 4): IAGP from ClinVar
- SETD2 (SET domain containing 2, histone lysine methyltransferase): IAGP from ClinVar PMID:25741868
- SLC6A8 (solute carrier family 6 member 8): IAGP from ClinVar PMID:16738945
- TBX5 (T-box transcription factor 5): IAGP from ClinVar PMID:16183809
- TFAP2A (transcription factor AP-2 alpha): IAGP from ClinVar PMID:21204207
- TMEM67 (transmembrane protein 67): IAGP from ClinVar PMID:20232449

Further genes annotated to more specific terms (3):
- MMP9 (matrix metallopeptidase 9)
- TBX18 (T-box transcription factor 18)
- TIMP1 (TIMP metallopeptidase inhibitor 1)

Disease: Multicystic Dysplastic Kidney
A nongenetic defect due to malformation of the KIDNEY which appears as a bunch of grapes with multiple renal cysts but lacking the normal renal bean shape, and the collection drainage system. This condition can be detected in-utero with ULTRASONOGRAPHY.
Identifier: DOID:9005988
Synonyms: Bilateral Multicystic Dysplastic Kidneys; Multicystic Dysplastic Kidneys; Multicystic Kidney; Multicystic Kidney Dysplasia; Multicystic Kidney Dysplasias; Multicystic Kidneys
Parent terms: is a cystic kidney disease; is a Urogenital Abnormalities
Child terms with annotated genes: congenital anomalies of the kidney and urinary tract 2 (4)
